mannose transmembrane transport
Rattus norvegicus, Gene Ontology annotations

The process in which mannose is transported across a lipid bilayer, from one side of a membrane to the other. Mannose is the aldohexose manno-hexose, the C-2 epimer of glucose. The D-(+)-form is widely distributed in mannans and hemicelluloses and is of major importance in the core oligosaccharide of N-linked oligosaccharides of glycoproteins.

Identifier: GO:0015761
Parent terms: is a hexose transmembrane transport
Aspect: biological process
Evidence codes: IEA electronic annotation

Genes annotated directly (1):
- Slc5a10 (solute carrier family 5 member 10): involved in, IEA
